# oligoasthenoteratozoospermia

Organism: Caenorhabditis elegans
Source: Alliance of Genome Resources disease annotations
Evidence codes: IEA electronic annotation

A form of male infertility that is characterized by a combination of low number or oligozoospermia, poor motility or asthenozoospermia, and abnormal shape or teratozoospermia of sperms. OAT is the most common cause of male subfertility.

Associated genes (4):
- B0495.5 (thioredoxin domain-containing protein): implicated via orthology, IEA based on Spata20 (Mmu)
- mxl-2 (Max-like protein homolog 2): implicated via orthology, IEA based on Mlx (Mmu)
- pph-4.1 (Serine/threonine-protein phosphatase 4 catalytic subunit 1): implicated via orthology, IEA based on Ppp4c (Mmu)
- pph-4.2 (Serine/threonine-protein phosphatase 4 catalytic subunit 2): implicated via orthology, IEA based on Ppp4c (Mmu)

Identifier: DOID:0070311
Synonyms: OAT; oligoasthenoteratospermia; oligoasthenoteratozoospermias
Parent terms: is a oligospermia; is a Asthenozoospermia; is a Teratozoospermia
